GO term: tRNA-specific adenosine-34 deaminase activity
Species: Rattus norvegicus
Database: Gene Ontology annotations
Description: Catalysis of the reaction: adenosine34 in tRNA + H2O + H+ = inosine34 in tRNA + NH4+.
Identifier: GO:0052717
Synonyms: tRNA(Ala)-A34 deaminase activity
Parent terms: is a tRNA-specific adenosine deaminase activity
Aspect: molecular function
Evidence codes: IEA electronic annotation; ISO sequence orthology

Genes annotated directly (1):
- Adat2 (adenosine deaminase, tRNA-specific 2): enables, IEA; ISO
